# TANGO6

Organism: Homo sapiens
Source: miEAA, miRTarBase mature

microRNAs (4):
hsa-miR-15b-5p, hsa-miR-193b-3p, hsa-miR-222-3p, hsa-miR-320b
